cAMP-mediated signaling
Homo sapiens, Harmonizome dataset GO Biological Process Annotations 2023

Any intracellular signal transduction in which the signal is passed on within the cell via cyclic AMP (cAMP). Includes production of cAMP, and downstream effectors that further transmit the signal within the cell. (Gene Ontology, GO_0019933)

Link: http://amigo.geneontology.org/amigo/term/GO_0019933
Set type: biological process
Association: gene-biological process associations from curated gene annotations
Measurement: association by literature curation

Genes (27):
ADCY1 ADCY2 ADCYAP1 ADGRG6 AHR AKAP6 ATF1 CGAS CREB1 DEFB1 DGKQ EPHA5 GAL GHRHR GLP1R KSR1 MAPK7 PDE2A PDE3A PDE4D PDE7A PDE7B PRSS8 RAPGEF2 RAPGEF3
SERPINB8 SOX9
